Irak4
Mus musculus, miEAA, miRTarBase mature

microRNAs (8):
mmu-miR-106a-5p, mmu-miR-367-3p, mmu-miR-3087-3p, mmu-miR-381-3p, mmu-miR-20b-5p, mmu-miR-539-3p, mmu-miR-362-3p, mmu-miR-329-3p
